# positive regulation of AMPA receptor activity (GO:2000969)

Organism: Mus musculus
Source: miEAA, GO Annotations indirect mature

microRNAs (6):
- mmu-let-7b-5p
- mmu-miR-136-5p
- mmu-miR-149-5p
- mmu-miR-200c-3p
- mmu-miR-325-3p
- mmu-miR-343
